Organism: Mus musculus
Source: miEAA, GO Annotations indirect mature

microRNAs (22):
mmu-miR-124-5p, mmu-miR-149-5p, mmu-miR-181a-5p, mmu-miR-204-5p, mmu-miR-218-5p, mmu-miR-223-3p, mmu-miR-324-3p, mmu-miR-340-5p, mmu-miR-343, mmu-miR-344d-3p, mmu-miR-344e-3p, mmu-miR-3473c, mmu-miR-410-3p, mmu-miR-466f-3p, mmu-miR-466l-3p, mmu-miR-466q, mmu-miR-467f, mmu-miR-669c-3p, mmu-miR-6902-3p, mmu-miR-7008-3p, mmu-miR-7026-3p, mmu-miR-7b-5p

microRNA set: neurotrophin receptor activity (GO:0005030)
